# GOBP_ESTABLISHMENT_OF_PROTEIN_LOCALIZATION_TO_ORGANELLE

Organism: Homo sapiens
Source: MSigDB 2026.2.Hs, GO biological process

establishment of protein localization to organelle

Members (342):
ACD, ADAR, AKIRIN2, AKT1, AP3D1, AP3M1, AP4M1, APOD, APPL1, APPL2, ASF1A, ASF1B, ATF2, ATG14, BAG3, BAG6, BCL3, BCS1L, BECN1, BHLHE40-AS1, BMP4, BRCA2, CABP1, CBL, CBLB,
CCT6A, CD36, CD68, CDH1, CDK1, CFL1, CHMP4A, CHMP4B, CHP1, CHP2, CLU, COX18, CSRP3, CTCFL, DMAP1, DNAJC15, DNAJC19, DNLZ, E2F3, ECT2, EDEM1, EFCAB7, EIF4ENIF1, ELAVL1, ENSG00000283175,
EP300, EPS15, FAM170A, FAM53A, FAM53B, FAM53C, FERMT1, FLNA, GCC2, GCKR, GET4, GGA3, GJD2-DT, GNPTAB, GNPTG, GOLPH3, GOLPH3L, GPN1, GPN3, GRPEL1, GRPEL2, H1-5, HACL1, HCLS1, HDAC3,
HEATR3, HERPUD1, HGS, HIKESHI, HSP90AA1, HSPA4, HSPA5, HSPA8, HSPA9, HYAL2, IFT122, IGF2R, IL10RA, IL33, IPO11, IPO13, IPO4, IPO5, IPO7, IPO8, IPO9, IRGM, JAK2, JUP, KPNA1,
KPNA2, KPNA3, KPNA4, KPNA5, KPNA6, KPNA7, KPNB1, LAMP1, LAMP2, LAMP3, LAMP5, LAPTM5, LEP, LONP2, LRSAM1, LRWD1, M6PR, MACROH2A1, MACROH2A2, MAIP1, MAN1A1, MAVS, MDFIC, MMP12, MOAP1,
MON1A, MON1B, MON2, MTCH1, MTCH2, MTX1, MTX2, MTX3, MVB12A, MVB12B, NABP2, NAGPA, NBR1, NCOA4, NEDD4, NEURL1B, NEURL3, NFKBIA, NIPBL, NOTCH1, NPAP1, NPM1, NUP107, NUP133, NUP153,
NUP155, NUP160, NUP188, NUP214, NUP35, NUP50, NUP54, NUP58, NUP62, NUP85, NUP88, NUP93, NUP98, NUTF2, OXA1L, PAM16, PARP1, PEX1, PEX10, PEX12, PEX13, PEX14, PEX16, PEX19, PEX2,
PEX26, PEX3, PEX39, PEX5, PEX5L, PEX6, PEX7, PHB2, PIK3C3, PIK3R1, PIK3R2, PIK3R4, POM121, POM121B, POM121C, POM121L2, POT1, PPP1R10, PRICKLE1, PRKCD, PRKD1, PTPN23, PTTG1IP, RAB10, RAB11A,
RAB23, RAB3GAP1, RAB3GAP2, RAB7A, RAB8B, RAN, RANBP17, RANBP2, RANBP6, RBM22, RGPD1, RGPD2, RGPD3, RGPD4, RGPD5, RGPD6, RGPD8, RN7SL1, RN7SL2, RN7SL3, ROMO1, RPAIN, RPL23, RUVBL2, SAMM50,
SCARB2, SEC13, SEC61A1, SEC61A2, SEC61B, SEC61G, SEC62, SEC63, SGF29, SGTA, SGTB, SIRT6, SMAD3, SMURF1, SNAP25-AS1, SNF8, SNUPN, SNX16, SORL1, SPCS1, SPCS2, SPCS3, SPIDR, SPRN, SQSTM1,
SRP14, SRP19, SRP54, SRP68, SRP72, SRP9, SRPRA, SRPRB, SSR1, SSR2, SSR3, SSR4, STAM, STAM2, STAT3, STK3, STK4, SUFU, SUMO1, SYK, TARDBP, TCP1, TERF1, TERT, TGFB1,
TIMM17A, TIMM17B, TIMM21, TIMM23, TIMM23B, TIMM44, TIMM50, TMCO6, TMEM126A, TNPO1, TNPO2, TNPO3, TOMM20, TOMM20L, TOMM22, TOMM34, TOMM40, TOMM40L, TOMM5, TOMM6, TOMM7, TOMM70, TPR, TRAF3IP2, TRAM1,
TRAM1L1, TRAM2, TRIM28, TRIM37, TSC2, TSG101, TSPAN10, TSPAN17, TTC9-DT, UBAP1, UBL4A, UBR5, UFM1, USP7, USP9X, VPS25, VPS28, VPS36, VPS37A, VPS37B, VPS37C, VPS37D, VPS41, VPS4A, VPS53,
VPS54, VPS8, WASH3P, WBP2, WRAP53, XBP1, YWHAB, YWHAE, ZC3H12A, ZDHHC15, ZFAND2A, ZFAND2B, ZFAND6, ZFYVE16, ZIC1, ZNF827, ZPR1

Exact source: GO:0072594
